WikiPathways Pathways 2014
Organism: Homo sapiens
Source: Harmonizome

ACHE, CHAT, CHKA, PCYT1A, PDHA1, PEMT (Acetylcholine Synthesis(Mus musculus))
MTHFR (One carbon donor(Homo sapiens))
EHMT1, EHMT2, HAT1, HDAC1, HDAC2 (Histone modifications(Mus musculus))
HAND2, KCND2 (miR-1 in cardiac development(Mus musculus))
LDLR, PCSK9 (PCSK9-mediated LDLR degradation(Homo sapiens))
CYP3A4 (Colchicine Metabolic Pathway(Homo sapiens))
ACAA1, ACOX1, HSD17B4, SCP2 (Peroxisomal beta-oxidation of tetracosanoyl-CoA(Homo sapiens))
CYP1A2, CYP3A4 (Lidocaine metabolism(Homo sapiens))
MIR34A, TGIF2 (mir34a and TGIF2 in osteoclastogenesis(Homo sapiens))
CYP2E1, CYP3A4 (Felbamate Metabolism(Homo sapiens))
BCL2 (Influenza A virus infection(Homo sapiens))
COX5A, COX8A, EPHX2 (Arachidonate Epoxygenase Epoxide Hydrolase(Mus musculus))
AOX1, CYP2A6, CYP2B6, FMO3, UGT1A4, UGT1A9 (Nicotine Metabolism(Homo sapiens))
DGCR8, DICER1, DROSHA, ERI1, MIR1306, XPO5 (RNA interference(Homo sapiens))
GATA4, GJA5, HOPX, MED13, MSTN, MYH7 (Regulation of Cardiac Hypertrophy by miR-208(Mus musculus))
CYP2B6, CYP2C18, CYP2C19, CYP2C8 (Diclofenac Metabolic Pathway(Homo sapiens))
AKR1B1, ALDOB, KHK, SORD (Polyol pathway(Mus musculus))
AKR7A2, CYP1A2, EPHX1, GSTM5 (Aflatoxin B1 metabolism(Mus musculus))
AKR1B1, ALDOB, KHK, SORD (Polyol Pathway(Homo sapiens))
GRB2, NF1, PTPN11, SOS1 (Pilocytic astrocytoma(Homo sapiens))
CGA, SLC5A5, TG, TPO, TRH, TSHR (Thyroxine (Thyroid Hormone) Production(Homo sapiens))
CYP1A2, CYP1B1, MSRA, MSRB2, MSRB3 (Sulindac Metabolic Pathway(Homo sapiens))
GNAQ, HTR2A, JAK2, STAT3 (Serotonin Receptor 2 and STAT3 Signaling(Homo sapiens))
